Phenotype: decreased susceptibility to hyperlipidemia
Species: Mus musculus
Database: Mouse Genome Informatics, Mammalian Phenotype annotations of single-gene genotypes
Description: less likely than normal to develop abnormally high levels of circulating lipids
Identifier: MP:0002323
Synonyms: decreased susceptibility to hyperlipidaemia; increased resistance to hyperlipidaemia; increased resistance to hyperlipidemia
Parent terms: is a abnormal lipid homeostasis

Genes whose perturbation gives this phenotype (3):
- Npc1l1 (NPC1 like intracellular cholesterol transporter 1): Npc1l1<tm1Yaio>/Npc1l1<tm1Yaio> PMID:15671032
- Mogat2 (monoacylglycerol O-acyltransferase 2): Mogat2<tm1Far>/Mogat2<tm1Far> PMID:19287392
- Trim72 (tripartite motif-containing 72): Trim72<tm1Rpx>/Trim72<tm1Rpx> PMID:34844991
